intellectual disability (part 1 of 2)
Rattus norvegicus, Rat Genome Database disease ontology annotations

A specific developmental disorder that involves significant limitations both in mental functioning and in adaptive behavior such as communicating, taking care of him or herself, and social skills.

Identifier: DOID:1059
Synonyms: idiocy; intellectual deficiency; INTELLECTUAL DEVELOPMENTAL DISORDER; Intellectual Development Disorder; intellectual development disorders; Intellectual Disabilities
Parent terms: is a specific developmental disorder; is a Neurobehavioral Manifestations; is a Neurodevelopmental Disorders
Child terms with annotated genes: muscular dystrophy-dystroglycanopathy type B1 (6); Birk-Barel syndrome (2); AGAT deficiency (1); deafness-dystonia-optic neuronopathy syndrome (2); Kahrizi syndrome (1); temtamy preaxial brachydactyly syndrome (1); syndromic intellectual disability (124); non-syndromic intellectual disability (41); spastic ataxia (58); cerebellar ataxia, impaired intellectual development, and dysequilibrium syndrome (4); nonprogressive cerebellar ataxia with mental retardation (6); Baraitser-Winter syndrome (2); Warburg micro syndrome (4); Van Maldergem syndrome (3); MASA syndrome (3); Simpson-Golabi-Behmel syndrome type 1 (5); Ohdo syndrome (4); autosomal dominant intellectual developmental disorder (167); autosomal recessive intellectual developmental disorder (124); hypoparathyroidism-retardation-dysmorphism syndrome (1); microcephaly with or without chorioretinopathy, lymphedema, or mental retardation (1); chromosome 15q13.3 microdeletion syndrome (3); chromosome 15q24 deletion syndrome (1); chromosome 17q11.2 deletion syndrome (2); SATB2-associated syndrome (2); Feingold syndrome (1); EAST syndrome (1); Mowat-Wilson syndrome (2); Pitt-Hopkins syndrome (4); Ritscher-Schinzel syndrome 2 (2); dicarboxylic aminoaciduria (1); cerebral cavernous malformation 2 (1); cerebral cavernous malformation 3 (1); Brunner syndrome (1); cleft lip-palate-ectodermal dysplasia syndrome (1); developmental and epileptic encephalopathy 9 (2); hypotonia-cystinuria syndrome (4); ZTTK syndrome (1); congenital disorder of deglycosylation 2 (1); CASGID syndrome (1); proximal renal tubular acidosis-ocular anomaly syndrome (1); Seckel syndrome 4 (1); autosomal recessive cutis laxa type III (2); brachycephaly, trichomegaly, and developmental delay (1); Yoon-Bellen neurodevelopmental syndrome (1); Parkinson's disease 25 (1); Schinzel-Giedion syndrome (1); chromosome 16p11.2 deletion syndrome, 593-kb (1); intellectual disability and myopathy syndrome (1); Guillouet-Gordon syndrome (1); autosomal recessive spinocerebellar ataxia 12 (1); multiple congenital anomalies-hypotonia-seizures syndrome 3 (1); Marinesco-Sjogren syndrome (2); mandibulofacial dysostosis, Guion-Almeida type (1); congenital muscular dystrophy with cataracts and intellectual disability (1); megalencephalic leukoencephalopathy with subcortical cysts 2B (1); spondyloepimetaphyseal dysplasia, Genevieve-type (1); Kleefstra syndrome (14); alopecia-mental retardation syndrome (3); mosaic variegated aneuploidy syndrome (7)
Further genes annotated only to more specific terms: 537
Evidence codes: ISO sequence orthology; ISS sequence or structural similarity

Genes annotated directly (1090):
- Aass: ISO from ClinVar PMID:25741868
- Abcc9: ISO from ClinVar; ISO from ClinVar PMID:22608503
- Acad8 (acyl-CoA dehydrogenase family, member 8): ISO from ClinVar PMID:25741868
- Acadm: ISO from ClinVar PMID:11346377
- Acbd6: ISO from CTD PMID:21937992; ISO from ClinVar PMID:25741868
- Acsl4 (acyl-CoA synthetase long-chain family member 4): ISO from ClinVar PMID:10854107; ISO PMID:11889465
- Actb: ISO from ClinVar PMID:22366783
- Actg1: ISO from ClinVar PMID:25741868
- Actl6a: ISO from ClinVar PMID:25741868
- Actl6b: ISO from ClinVar PMID:25741868
- Actr2: ISO from ClinVar PMID:25741868
- Acvrl1: ISO from ClinVar PMID:10767348
- Adar: ISO from ClinVar PMID:19060901; ISO from ClinVar PMID:25741868
- Adcy5: ISO from ClinVar PMID:11310626
- Adgrb1: ISO from ClinVar PMID:25741868
- Adgrg1: ISO from ClinVar PMID:15044805
- Adk: ISO from CTD PMID:21937992; ISO from ClinVar PMID:25741868
- Adnp: ISO from ClinVar PMID:18414213; ISO from ClinVar PMID:24531329
- Adra2b: ISO from CTD PMID:21937992
- Adsl: ISO from ClinVar PMID:25741868
- Aff2: ISO from ClinVar PMID:25741868
- Aff3: ISO from ClinVar PMID:25741868
- Aff4: ISO from ClinVar PMID:25730767
- Afg2a: ISO from ClinVar PMID:25741868
- Afg3l2: ISO from ClinVar PMID:25741868
- Aga: ISO from ClinVar PMID:25741868
- Ago1: ISO from ClinVar PMID:25356899
- Ago2: ISO from ClinVar PMID:25741868
- Agtr2: ISO PMID:12089445
- Ahcy: ISO from ClinVar PMID:25741868
- Ahdc1: ISO from ClinVar PMID:24791903
- Ahi1: ISO from ClinVar PMID:16453322; ISO from CTD PMID:21937992
- Aldh18a1: ISO from ClinVar PMID:25741868
- Aldh4a1 (aldehyde dehydrogenase 4 family, member A1): ISO from ClinVar PMID:25741868
- Aldh5a1: ISO from CTD PMID:23825041; ISO from ClinVar PMID:25741868
- Aldh7a1: ISO from ClinVar PMID:19142996
- Alg1: ISO from ClinVar PMID:25741868
- Alg13: ISO from ClinVar PMID:23033978; ISO from ClinVar PMID:25741868
- Alg3: ISO from ClinVar PMID:25741868
- Alg6: ISO from ClinVar PMID:25741868
- Alg8 (ALG8, alpha-1,3-glucosyltransferase): ISO from ClinVar PMID:25741868
- Alms1: ISO from ClinVar PMID:11941369
- Aloxe3: ISO from ClinVar PMID:16116617
- Als2: ISO from ClinVar PMID:25741868
- Alx4: ISO from ClinVar PMID:19692347
- Ambn (ameloblastin): ISO from ClinVar PMID:25741868
- Amer1: ISO from ClinVar PMID:19079258
- Ampd2: ISO from ClinVar PMID:25741868
- Angpt2: ISO from ClinVar PMID:25741868
- Angptl3 (angiopoietin-like 3): ISO from ClinVar PMID:25741868
- Ank2: ISO from ClinVar PMID:23396983
- Ank3: ISO from ClinVar PMID:25741868
- Ankh: ISO from ClinVar PMID:25741868
- Ankle2: ISO from ClinVar PMID:25259927
- Ankrd11: ISO from ClinVar PMID:17576681
- Ap1s2 (adaptor related protein complex 1 subunit sigma 2): ISO from ClinVar PMID:17186471
- Ap2m1: ISO from ClinVar PMID:25741868
- Ap3b1: ISO from ClinVar PMID:25741868
- Ap4e1: ISO from CTD PMID:21937992
- Ap4m1: ISO from ClinVar PMID:18414213; ISO from CTD PMID:21937992
- Ap4s1: ISO from ClinVar PMID:16199547
- Apc: ISO from CTD PMID:8071957
- Arf3: ISO from ClinVar PMID:25741868
- Arf6: ISO from ClinVar PMID:25741868
- Arfgef1: ISO from ClinVar PMID:25741868
- Arfgef2 (ARF guanine nucleotide exchange factor 2): ISO from ClinVar PMID:25741868
- Arhgef6: ISO from ClinVar PMID:25741868 | susceptibility, ISO PMID:11017088
- Arhgef9: ISO from ClinVar PMID:25741868
- Arid1a: ISO from ClinVar PMID:25168959; ISO from ClinVar PMID:25741868
- Arid1b: ISO from ClinVar PMID:15057123; ISO from ClinVar PMID:17576681; ISO PMID:22405089; 2 more
- Arid2: ISO from ClinVar PMID:25741868
- Arl14ep: ISO from CTD PMID:21937992
- Armc9: ISO from ClinVar PMID:25741868
- Arsa: ISO from ClinVar PMID:11777924
- Arvcf: ISO from ClinVar PMID:25741868
- Arx: ISO from ClinVar PMID:14722918; ISO from ClinVar PMID:25741868
- Ascc3: ISO from CTD PMID:21937992
- Ascl1: ISO from CTD PMID:21937992
- Ash1l: ISO from ClinVar PMID:23033978; ISO from ClinVar PMID:25741868
- Aspm: ISO from ClinVar PMID:12355089
- Ass1: ISO from ClinVar PMID:35433176
- Asxl1: ISO from ClinVar PMID:16412590
- Asxl3: ISO from ClinVar PMID:25741868
- Atad3a: ISO from ClinVar PMID:25741868
- Atg4c: ISO from ClinVar PMID:25741868
- Atm: ISO from ClinVar PMID:11889466
- Atn1: ISO from ClinVar PMID:25741868
- Atp13a2: ISO from ClinVar PMID:16964263
- Atp1a2: ISO from ClinVar PMID:11439943
- Atp1a3: ISO from ClinVar PMID:15260953; ISO from ClinVar PMID:22842232
- Atp2b2: ISO from ClinVar PMID:25741868
- Atp2b3: ISO from ClinVar PMID:25741868
- Atp5f1a: ISO from ClinVar PMID:23599390
- Atp6ap1: ISO from ClinVar PMID:28492532
- Atp6v1b2: ISO from ClinVar PMID:25741868
- Atp7a: ISO from ClinVar PMID:25741868
- Atp8a2: ISO from ClinVar PMID:25741868
- Atp9a: ISO from ClinVar PMID:25741868
- Atrx: ISO from ClinVar PMID:10204841; ISO from ClinVar PMID:10398237; ISO from ClinVar PMID:10632111
- Auts2: ISO from ClinVar PMID:23332918
- B4galnt1: ISO from ClinVar PMID:23746551
- B9d1: ISO from ClinVar PMID:17576681
- B9d2: ISO from ClinVar PMID:28492532
- Baz2b: ISO from ClinVar; ISO from ClinVar PMID:31999386
- Bbs2: ISO from ClinVar PMID:11285252
- Bbs7: ISO from CTD PMID:21937992
- Bckdha: ISO from ClinVar PMID:25741868
- Bckdk (branched chain ketoacid dehydrogenase kinase): ISO from ClinVar PMID:25741868
- Bcl11a: ISO from ClinVar PMID:25741868
- Bcor: ISO from ClinVar PMID:25741868
- Bcorl1: ISO from ClinVar PMID:25741868
- Bcs1l: ISO from ClinVar PMID:25741868
- Bdnf: ISO from CTD PMID:11357950
- Bicd2: ISO from ClinVar PMID:25741868
- Bicra: ISO from ClinVar PMID:25741868
- Bmp4: ISO from ClinVar PMID:25741868
- Bptf: ISO from ClinVar PMID:25741868
- Braf: ISO from ClinVar PMID:11313766
- Brat1: ISO from ClinVar PMID:22279524; ISO from ClinVar PMID:25741868
- Brf1: ISO from ClinVar PMID:25561519
- Brpf1: ISO from ClinVar PMID:25741868
- Brsk2: ISO from ClinVar PMID:25741868
- Brwd3 (bromodomain and WD repeat domain containing 3): ISO from ClinVar PMID:25741868
- Btd: ISO from ClinVar PMID:10206677
- C1h19orf12: ISO from ClinVar PMID:25741868
- Ca8: ISO from CTD PMID:21937992; ISO from ClinVar PMID:25741868
- Cacna1a (calcium voltage-gated channel subunit alpha1 A): ISO from ClinVar PMID:10371528; ISO from ClinVar PMID:20156848
- Cacna1b: ISO from ClinVar PMID:25741868
- Cacna1c: ISO from ClinVar PMID:23861362; ISO from ClinVar PMID:25741868
- Cacna1d: ISO from ClinVar PMID:17576681
- Cacna1e (calcium voltage-gated channel subunit alpha1 E): ISO from ClinVar PMID:25741868
- Cacna1g: ISO from ClinVar; ISO from CTD PMID:21937992
- Cacna1h: ISO from ClinVar PMID:25741868
- Cacna1s: ISO from ClinVar PMID:25741868
- Cad: ISO from ClinVar PMID:25741868
- Calca: ISO from CTD PMID:11357950
- Calm1: ISO from ClinVar PMID:25741868
- Camk2a: ISO from ClinVar PMID:25741868
- Camk2b: ISO from ClinVar PMID:25741868
- Camk2d: ISO from ClinVar PMID:25741868
- Camk2g: ISO from ClinVar PMID:23033978
- Camta1: ISO from ClinVar PMID:25741868
- Capn10: ISO from CTD PMID:21937992
- Capza2: ISO from ClinVar PMID:25741868; ISS from MouseDO
- Cars1: ISO from ClinVar PMID:25741868
- Cars2 (cysteinyl-tRNA synthetase 2, mitochondrial): ISO from ClinVar PMID:25741868
- Cask: ISO from ClinVar PMID:18414213
- Casp2: ISO from CTD PMID:21937992
- Casr: ISO PMID:21667241
- Cbl: ISO from ClinVar PMID:20694012; ISO from ClinVar PMID:25741868
- Cbs (cystathionine beta synthase): ISO from ClinVar PMID:10328723; ISO from ClinVar PMID:10363126
- Cc2d1a: ISO PMID:22023432; ISO from ClinVar PMID:25741868
- Cc2d2a: ISO from ClinVar PMID:19777577; ISO PMID:22023432
- Ccbe1: ISO from CTD PMID:19935664
- Ccdc22: ISO from ClinVar PMID:25741868
- Ccdc82: ISO from ClinVar PMID:25741868
- Ccdc88c: ISO from ClinVar PMID:25741868
- Ccna2 (cyclin A2): ISO from CTD PMID:21937992
- Ccnd2 (cyclin D2): ISO from ClinVar PMID:25741868
- Cdc42: ISO from ClinVar PMID:25741868
- Cdc42bpb: ISO from ClinVar PMID:25741868
- Cdc5l: ISO from ClinVar PMID:24429398
- Cdh15: ISO from ClinVar PMID:25741868
- Cdh2: ISO from ClinVar PMID:25741868
- Cdh23: ISO from ClinVar PMID:18429043; ISO from ClinVar PMID:25741868
- Cdk13 (cyclin-dependent kinase 13): ISO from ClinVar PMID:25741868; ISO PMID:29021403; ISO PMID:29222009
- Cdk5rap2: ISO from ClinVar PMID:25741868
- Cdk8: ISO from ClinVar PMID:25741868
- Cdkl5: ISO from ClinVar; ISO from ClinVar PMID:18063413; ISO PMID:25315662
- Celsr1: ISO from ClinVar PMID:25741868
- Cenpf: ISO from ClinVar PMID:25741868
- Cep290 (centrosomal protein 290): ISO from ClinVar PMID:16909394; ISO from ClinVar PMID:17576681
- Cep85l: ISO from ClinVar PMID:25741868
- Cfap96: ISO from ClinVar PMID:12750988; ISO from ClinVar PMID:25741868
- Cftr: ISO from ClinVar PMID:12007216
- Champ1 (chromosome alignment maintaining phosphoprotein 1): ISO from ClinVar PMID:23020937
- Chd2: ISO from ClinVar PMID:15988005; ISO from ClinVar PMID:17576681
- Chd3: ISO from ClinVar PMID:25741868
- Chd4: ISO from ClinVar PMID:17576681
- Chd5: ISO from ClinVar PMID:25741868
- Chd7: ISO from ClinVar PMID:15300250
- Chd8: ISO from ClinVar PMID:22495309; ISO from CTD PMID:30670789
- Chkb: ISO PMID:21665002
- Chl1: ISO from CTD PMID:12812975
- Chmp1a: ISO from ClinVar PMID:25741868
- Chrna2: ISO from ClinVar PMID:25741868
- Chrna4: ISO from ClinVar PMID:25741868
- Chrnb2 (cholinergic receptor nicotinic beta 2 subunit): ISO from ClinVar PMID:28492532
- Cic: ISO from CTD PMID:21076407; ISO from ClinVar PMID:25741868
- Cinp: ISO from ClinVar PMID:26539891
- Cit: ISO from ClinVar PMID:25741868
- Clcn1: ISO from ClinVar PMID:17932099
- Clcn2: ISO from ClinVar PMID:25741868
- Clcn3: ISO from ClinVar PMID:25741868
- Clcn4: ISO from ClinVar PMID:19377476
- Clcn7: ISO from ClinVar PMID:25741868
- Cln3: ISO from ClinVar PMID:25741868
- Cln5: ISO from ClinVar PMID:18414213
- Cln8: ISO from ClinVar PMID:25741868
- Cltc: ISO from ClinVar PMID:25741868
- Cndp1: ISO from ClinVar PMID:25741868; ISO from CTD PMID:4673339
- Cndp2: ISO from ClinVar PMID:25741868
- Cnksr1: ISO from CTD PMID:21937992
- Cnksr2: ISO from ClinVar PMID:25741868
- Cnot1: ISO from ClinVar PMID:22367759
- Cnot3: ISO from ClinVar PMID:25741868
- Cnot9: ISO from ClinVar PMID:25741868
- Cntn2: ISO from ClinVar PMID:17576681
- Cntnap2 (contactin associated protein 2): ISO from ClinVar PMID:18179895
- Cog6: ISO from ClinVar PMID:23606727
- Cog8: ISO from ClinVar PMID:25741868
- Col11a1: ISO from ClinVar PMID:16199547
- Col11a2: ISO from ClinVar PMID:25741868
- Col18a1: ISO from CTD PMID:21937992; ISO from ClinVar PMID:28492532
- Col4a1 (collagen type IV alpha 1 chain): ISO from ClinVar PMID:25741868
- Col4a2: ISO from ClinVar PMID:25741868
- Col9a1: ISO from ClinVar PMID:28492532
- Col9a2: ISO from ClinVar PMID:25741868
- Coq4: ISO from ClinVar PMID:25658047
- Coq5: ISO from CTD PMID:21937992
- Coq8a: ISO from ClinVar PMID:18319072
- Cox20: ISO from ClinVar PMID:25741868
- Cpa6: ISO from ClinVar PMID:21922598; ISO from ClinVar PMID:25741868
- Cpap: ISO from ClinVar PMID:15793586
- Cplane1: ISO from ClinVar PMID:24178751
- Cps1: ISO from ClinVar PMID:25741868
- Cpt2: ISO from ClinVar PMID:12673791
- Cradd: ISO from ClinVar PMID:25741868
- Crb1: ISO from ClinVar PMID:25741868
- Crebbp: ISO from ClinVar PMID:16199547
- Csmd1: ISO from ClinVar PMID:25741868
- Csnk2a1: ISO from ClinVar PMID:25741868
- Csnk2b: ISO from ClinVar PMID:25741868
- Cstb (cystatin B): ISO from ClinVar PMID:15329070
- Ctbp1: ISO from ClinVar PMID:25741868
- Ctcf: ISO from ClinVar PMID:23746550
- Ctdp1 (CTD phosphatase subunit 1): ISO from ClinVar PMID:25741868
- Ctnnb1: ISO from ClinVar PMID:23033978
- Ctsd: ISO from ClinVar PMID:28492532
- Cubn: ISO from ClinVar PMID:25741868
- Cul3: ISO from ClinVar PMID:25741868
- Cul4b (cullin 4B): ISO from ClinVar PMID:17236139; ISS from MouseDO
- Cul9: ISO from ClinVar PMID:25741868
- Cux1: ISO from ClinVar PMID:25741868
- Cux2: ISO from ClinVar PMID:25741868
- Cwc27: ISO from ClinVar PMID:25741868
- Cyb5r3: ISO from ClinVar; ISO from ClinVar PMID:30167849
- Cyfip2: ISO from ClinVar PMID:21107423
- Cyp21a1: ISO from ClinVar PMID:12213891
- Cyp27a1: ISO from ClinVar PMID:10775536
- Cyp2u1: ISO from ClinVar PMID:23176821
- Dact3: ISO from ClinVar PMID:25741868
- Dars1 (aspartyl-tRNA synthetase 1): ISO from ClinVar PMID:28492532
- Dars2: ISO from ClinVar PMID:16199547
- Dbh: ISO PMID:18823370
- Dcbld1: ISO from ClinVar PMID:24824130
- Dcc: ISO from CTD PMID:28250456
- Dchs1: ISO from ClinVar PMID:25741868
- Dcx: ISO from ClinVar PMID:11175293
- Ddc: ISO from ClinVar PMID:25001633
- Ddost: ISO from ClinVar PMID:25741868
- Ddx17: ISO from ClinVar PMID:25741868
- Ddx3x: ISO from ClinVar PMID:22722829; ISO from ClinVar PMID:25741868
- Ddx47: ISO from ClinVar PMID:25741868
- Deaf1: ISO from CTD PMID:21076407; ISO from ClinVar PMID:24668509
- Dennd5b: ISO from ClinVar PMID:25741868
- Depdc5: ISO from ClinVar PMID:23542697
- Des: ISO from ClinVar PMID:17325244
- Dhcr7: ISO from ClinVar PMID:25741868
- Dhdds: ISO from ClinVar PMID:25741868
- Dhx15: ISO from ClinVar PMID:25741868
- Dhx16: ISO from ClinVar PMID:37664979
- Dhx30: ISO from ClinVar PMID:25741868
- Dhx34: ISO from ClinVar PMID:25741868
- Dhx36: ISO from ClinVar PMID:25741868
- Dhx9: ISO from ClinVar PMID:25741868
- Diaph1: ISO from ClinVar PMID:25741868
- Diras3: ISO from ClinVar PMID:25741868
- Disc1: ISO from CTD PMID:20002455
- Dlg3: ISO from ClinVar PMID:25741868
- Dlg4: ISO from ClinVar PMID:25741868
- Dll1: ISO from ClinVar PMID:25741868
- Dmap1: ISO from ClinVar PMID:25741868
- Dmd: ISO PMID:23900271
- Dnah14: ISO from ClinVar PMID:25741868
- Dnah3: ISO from ClinVar PMID:25741868
- Dnajc6: ISO from ClinVar PMID:25741868
- Dnm1l: ISO from ClinVar PMID:20696759
- Dnmt3a (DNA methyltransferase 3 alpha): ISO from CTD PMID:24614070; ISO from ClinVar PMID:25741868
- Dock6 (dedicator of cytokinesis 6): ISO from ClinVar PMID:25741868
- Dock7: ISO from ClinVar PMID:25741868
- Dock8: ISO from ClinVar PMID:14722525; ISO from CTD PMID:18060736; ISO from ClinVar PMID:25741868
- Dok6: ISO from ClinVar PMID:25741868
- Dok7: ISO from ClinVar PMID:25741868
- Donson: ISO from ClinVar PMID:25741868
- Dpagt1: ISO from ClinVar PMID:22742743
- Dpf2: ISO from ClinVar PMID:25741868
- Dpyd: ISO from ClinVar PMID:10071185
- Drd4 (dopamine receptor D4): ISO PMID:22366260
- Dscam: ISO from ClinVar PMID:25741868
- Dsg2: ISO from ClinVar PMID:25741868
- Dync1h1: ISO from ClinVar PMID:18466635; ISO from CTD PMID:21076407; ISO from ClinVar PMID:23603762
- Dync2h1: ISO from ClinVar PMID:22499340; ISO from ClinVar PMID:25741868
- Dyrk1a: ISO from ClinVar PMID:17576681; ISO from ClinVar PMID:18414213; ISO from ClinVar PMID:23099646; 2 more
- Ebf3: ISO from ClinVar PMID:25741868
- Ebp: ISO from ClinVar PMID:25741868
- Echs1: ISO from ClinVar PMID:25741868
- Eef1a2: ISO from ClinVar PMID:18414213
- Eef1b2 (eukaryotic translation elongation factor 1 beta 2): ISO from ClinVar; ISO from CTD PMID:21937992
- Efhc1: ISO from ClinVar PMID:25741868
- Efl1: ISO from ClinVar PMID:25741868
- Ehmt1: ISO from ClinVar PMID:15805155
- Ehmt2 (euchromatic histone lysine methyltransferase 2): ISO from ClinVar PMID:25741868
- Eif4a3: ISO PMID:23376982
- Elac2: ISO from ClinVar PMID:28492532
- Elp2: ISO from CTD PMID:21937992; ISO from ClinVar PMID:21937992; ISO from ClinVar PMID:25741868; 1 more
- Emc1: ISO from ClinVar PMID:25741868
- Entpd1 (ectonucleoside triphosphate diphosphohydrolase 1): ISO from CTD PMID:21937992
- Ep300: ISO from ClinVar PMID:10700188; ISO from ClinVar PMID:15706485; ISO from ClinVar PMID:25741868
- Ep400: ISO from ClinVar PMID:25741868
- Epb41l1 (erythrocyte membrane protein band 4.1-like 1): ISO from ClinVar PMID:25741868
- Epha7: ISO from ClinVar PMID:15996548
- Ephb4: ISO from ClinVar PMID:30578106
- Epm2a: ISO from ClinVar PMID:25741868
- Ercc2 (ERCC excision repair 2, TFIIH core complex helicase subunit): ISO from ClinVar PMID:11335038
- Ercc4: ISO from ClinVar PMID:17183314
- Ercc6: ISO from ClinVar PMID:25741868
- Ercc8: ISO from ClinVar PMID:25741868
- Erf: ISO from ClinVar PMID:23354439; ISO from ClinVar PMID:25741868
- Ergic3: ISO from ClinVar PMID:25741868
- Erlin2 (ER lipid raft associated 2): ISO from CTD PMID:21937992
- Etfdh: ISO from ClinVar PMID:19758981
- Ext1 (exostosin glycosyltransferase 1): ISO from ClinVar PMID:10713884
- Eya1: ISO from ClinVar PMID:10464653
- Ezh1: ISO from ClinVar PMID:25741868
- Ezh2: ISO from ClinVar PMID:17576681
- Fa2h: ISO from ClinVar PMID:20104589
- Fam177a1: ISO from ClinVar PMID:25741868
- Fam47a: ISO from ClinVar PMID:25741868
- Far1: ISO from ClinVar PMID:25741868
- Fars2: ISO from ClinVar PMID:25741868
- Fas: ISO from ClinVar PMID:28492532
- Fasn: ISO from CTD PMID:21937992
- Fat1: ISO from ClinVar PMID:25741868
- Fbn1 (fibrillin 1): ISO from ClinVar PMID:24033266
- Fbn2: ISO from ClinVar PMID:28492532
- Fbxo11: ISO from ClinVar PMID:25741868
- Fbxw4: ISO from ClinVar PMID:25741868
- Ferry3: ISO from ClinVar PMID:25741868
- Fezf2: ISO from ClinVar PMID:25741868
- Fga: ISO from ClinVar PMID:25741868
- Fgd1: ISO from ClinVar PMID:21739585
- Fgf13: ISS from MouseDO
- Fgfr2: ISO from ClinVar PMID:10067911; ISO from ClinVar PMID:10076886; ISO from CTD PMID:16465081
- Fgfr3: ISO from ClinVar PMID:10607835
- Fgg: ISO from ClinVar PMID:18549327
- Flna: ISO from ClinVar PMID:25741868
- Fmn2: ISO from ClinVar PMID:25741868
- Fmr1: ISO from CTD PMID:15000256; ISO from ClinVar PMID:25167861
- Folr1: ISO from CTD PMID:21937992
- Foxd3: ISO from ClinVar PMID:25741868
- Foxg1: ISO from ClinVar PMID:18414213; ISO from CTD PMID:18627055
- Foxo4: ISO from ClinVar PMID:25741868
- Foxp1: ISO from ClinVar PMID:25741868
- Foxp2: ISO from ClinVar PMID:25741868
- Fra10ac1: ISO from ClinVar PMID:25741868
- Frmd5 (FERM domain containing 5): ISO from ClinVar PMID:25741868
- Frmpd4 (FERM and PDZ domain containing 4): ISO from ClinVar PMID:25741868
- Frrs1l (ferric-chelate reductase 1-like): ISO from ClinVar PMID:23056405
- Fry: ISO from CTD PMID:21937992; ISO from ClinVar PMID:21937992
- Ftcd (formimidoyltransferase cyclodeaminase): ISO from ClinVar PMID:25741868
- Fto: ISO from ClinVar PMID:28492532
- Ftsj1: ISO from ClinVar PMID:25741868
- Fuca1 (alpha-L-fucosidase 1): ISO from ClinVar PMID:10094192
- G6pd: ISO from ClinVar PMID:11499668
- Gabbr2: ISO from ClinVar PMID:25741868
- Gabra1 (gamma-aminobutyric acid type A receptor subunit alpha 1): ISO from ClinVar PMID:16718694; ISO from ClinVar PMID:25741868
- Gabrb2 (gamma-aminobutyric acid type A receptor subunit beta 2): ISO from ClinVar PMID:12140781; ISO from ClinVar PMID:16199547
- Gabrb3: ISO from ClinVar PMID:23934111
- Gabrg2: ISO from ClinVar PMID:22539854
- Galc: ISO from ClinVar PMID:25741868
- Galns: ISO from ClinVar PMID:25741868
- Gamt: ISO from ClinVar PMID:15108290; ISO from CTD PMID:15651030
- Gan (gigaxonin): ISO from ClinVar; ISO from ClinVar PMID:30167849
- Gata3: ISO from ClinVar PMID:25741868
- Gata4: ISO from ClinVar PMID:25741868
- Gata5: ISO from ClinVar PMID:28492532
- Gatad2b: ISO from ClinVar PMID:23033978
- Gatm: ISO from ClinVar PMID:25741868
- Gba2: ISO from ClinVar PMID:23332916
- Gcdh (glutaryl-CoA dehydrogenase): ISO from ClinVar PMID:25741868
- Gdf11: ISO from ClinVar PMID:25741868
- Gdi1: ISO from ClinVar PMID:25741868
- Get4: ISO from ClinVar PMID:32395830
- Ghsr: ISO from ClinVar PMID:14715843
- Gja1: ISO from ClinVar PMID:25741868
- Gjb2: ISO from ClinVar PMID:10204859
- Gjc2: ISO from ClinVar PMID:25741868
- Glb1: ISO from ClinVar PMID:25741868
- Gldc: ISO from ClinVar PMID:25741868
- Gli2: ISO from ClinVar PMID:25741868
- Gli3: ISO from ClinVar PMID:25741868
- Gls: ISO from ClinVar PMID:25741868
- Glud1: ISO from ClinVar PMID:25741868
- Gmppb (GDP-mannose pyrophosphorylase B): ISO from ClinVar PMID:23768512
- Gnao1: ISO from ClinVar PMID:25741868
- Gnas: ISO from ClinVar PMID:10980525; ISO from CTD PMID:11583302
- Gnb1: ISO from ClinVar PMID:19344873; ISO from ClinVar PMID:24033266
- Gon4l: ISO from CTD PMID:21937992
- Gpc3 (glypican 3): ISO from ClinVar PMID:25741868
- Gpi: ISO PMID:9856489
- Gprasp2: ISS from MouseDO
- Gpt2: ISO from ClinVar PMID:25741868
- Gramd1b: ISO from ClinVar; ISO from ClinVar PMID:30167849
- Grcc10: ISO from CTD PMID:21937992; ISO from ClinVar PMID:25741868
- Greb1l: ISO from ClinVar PMID:25741868
- Gria1: ISO from ClinVar PMID:23033978
- Gria3: ISO from ClinVar PMID:25741868
- Gria4: ISO from ClinVar PMID:12692178
- Grik2: ISO from ClinVar PMID:25741868
- Grin1: ISO from ClinVar PMID:10201407
- Grin2a: ISO from ClinVar PMID:25741868
- Grin2b: ISO from ClinVar PMID:17576681; ISO from CTD PMID:20890276; ISO from ClinVar PMID:20890276; 1 more
- Grin2d: ISO from ClinVar PMID:25741868
- Grn: ISO from ClinVar PMID:16862116
- Gsk3b: ISO from ClinVar PMID:25741868
- Gtpbp2: ISO from ClinVar PMID:25741868
- Gtpbp3: ISO from ClinVar; ISO from ClinVar PMID:25434004
- Gusb: ISO from ClinVar PMID:25741868
- H1f4: ISO from ClinVar PMID:25741868
- H3f3a: ISO from ClinVar PMID:25741868
- H3f3b: ISO from ClinVar PMID:25741868
- H3f4: ISO from CTD PMID:21937992
- H4c14: ISO from CTD PMID:21937992
- Haao: ISO from ClinVar PMID:25741868
- Hace1: ISO from ClinVar PMID:26424145
- Hars1: ISO from ClinVar PMID:25741868
- Hbb-b1: ISO from ClinVar PMID:11830454
- Hcfc1: ISO from ClinVar PMID:24011988
- Hcn1: ISO from ClinVar PMID:25741868
- Hcn2: ISO from ClinVar PMID:25741868
- Hdac4: ISO from CTD PMID:20691407; ISO from ClinVar PMID:25741868
- Hdac8: ISO from ClinVar PMID:21320778
- Hectd1: ISO from ClinVar PMID:25741868
- Hecw2: ISO from ClinVar PMID:25741868
- Herc1: ISO from ClinVar PMID:25741868
- Herc2: ISO from ClinVar PMID:25741868
- Hexa: ISO from CTD PMID:21937992; ISO from ClinVar PMID:25741868
- Hexb: ISO from ClinVar PMID:25741868
- Hgsnat: ISO from ClinVar PMID:21910976
- Hivep2 (HIVEP zinc finger 2): ISO from ClinVar PMID:12527760; ISO from ClinVar PMID:25741868; ISS from MouseDO
- Hnmt: ISO from ClinVar PMID:25741868
- Hnrnpd: ISO from ClinVar PMID:25741868
- Hnrnpk: ISO from ClinVar PMID:25741868
- Hnrnpu: ISO from ClinVar PMID:25326635; ISO from ClinVar PMID:25741868
- Hook1 (hook microtubule-tethering protein 1): ISO from ClinVar PMID:25741868
- Hoxa1: ISO from ClinVar PMID:25741868
- Hoxb1: ISO from ClinVar PMID:25741868
- Hpn: ISO PMID:35642741
- Hprt1: ISO from ClinVar PMID:25741868
- Huwe1: ISO from ClinVar PMID:16700052; ISO from ClinVar PMID:25741868
- Hycc1: ISO from CTD PMID:21937992
- Idh2: ISO from ClinVar PMID:20171147
- Ids: ISO from ClinVar PMID:10215411
- Ifih1: ISO from ClinVar PMID:24686847
- Ift172: ISO from ClinVar PMID:25741868
- Igf1r: ISO from ClinVar PMID:25741868
- Ikzf1: ISO from ClinVar PMID:25741868
- Il1rapl1: ISO PMID:16470793; ISO from ClinVar PMID:25167861
- Il23r: ISO from ClinVar PMID:25741868
- Impa1: ISO PMID:26416544
- Ino80: ISO from ClinVar PMID:25741868
- Inpp4a: ISO from ClinVar; ISO from CTD PMID:21937992
- Inpp5e: ISO from CTD PMID:19668215
- Inpp5k: ISO from ClinVar PMID:25741868
- Iqsec2: ISO from ClinVar PMID:20473311
- Ireb2: ISO from ClinVar PMID:25741868
- Irf2bpl: ISO from ClinVar PMID:25741868
- Itgb3bp: ISO from ClinVar PMID:25741868
- Itpr1: ISO from ClinVar PMID:12824425; ISO from ClinVar PMID:21367767
- Itpr2: ISO from ClinVar PMID:25741868
- Itsn1: ISO from ClinVar PMID:19679353
- Jag1: ISO from ClinVar PMID:25741868
- Jakmip1: ISO from ClinVar PMID:25741868
- Jarid2: ISO from ClinVar PMID:25741868
- Jmjd1c: ISO from ClinVar PMID:22495311
- Kansl1: ISO from ClinVar PMID:20301783; ISO from CTD PMID:22544363; ISO from ClinVar PMID:25741868
- Kansl2: ISO from ClinVar PMID:25741868
- Kat6a: ISO from ClinVar PMID:25728777
- Kat6b: ISO from ClinVar PMID:25741868
- Kcna2 (potassium voltage-gated channel subfamily A member 2): ISO from ClinVar PMID:25741868; ISO from CTD PMID:25751627
- Kcna3: ISO from ClinVar PMID:25741868
- Kcnb1: ISO from ClinVar PMID:25741868
- Kcnd1: ISO from ClinVar PMID:25741868
- Kcnd3: ISO from ClinVar PMID:22457051
- Kcng2: ISO from ClinVar PMID:25741868
- Kcnh1: ISO from ClinVar PMID:25741868
- Kcnj1 (potassium inwardly-rectifying channel, subfamily J, member 1): ISO from ClinVar PMID:10611379
- Kcnj10: ISO from ClinVar PMID:21458570
- Kcnj2: ISO from ClinVar PMID:16217063
- Kcnma1: ISO from ClinVar PMID:25741868
- Kcnq1: ISO from ClinVar PMID:15466642
- Kcnq2: ISO from ClinVar PMID:20437616; ISO from ClinVar PMID:22275249; ISO from ClinVar PMID:25741868
- Kcnq3: ISO from ClinVar PMID:18354422; ISO from ClinVar PMID:18625963
- Kcnq5: ISO from ClinVar PMID:25741868
- Kcnt1: ISO from ClinVar PMID:24029078; ISO from ClinVar PMID:25326635; ISO from ClinVar PMID:25741868
- Kcnt2: ISO from ClinVar PMID:25741868
- Kctd7: ISO from ClinVar PMID:25060828
- Kdm1a (lysine demethylase 1A): ISO from ClinVar PMID:25741868
- Kdm3b: ISO from ClinVar PMID:25741868
- Kdm4b: ISO from ClinVar PMID:25741868
- Kdm5a: ISO from CTD PMID:21937992; ISO from ClinVar PMID:25741868
- Kdm5b: ISO from ClinVar; ISO from ClinVar PMID:25741868
- Kdm5c: ISO from ClinVar PMID:15586325; ISO from CTD PMID:21076407
- Kdm6a: ISO from ClinVar PMID:23076834
- Kdm6b: ISO from CTD PMID:21937992; ISO from ClinVar PMID:25741868
- Kiaa0586: ISO from ClinVar PMID:20301500; ISO from ClinVar PMID:25741868
- Kif11: ISO from ClinVar PMID:22284827; ISO from ClinVar PMID:25741868
- Kif1a (kinesin family member 1A): ISO from ClinVar PMID:21376300; ISO from ClinVar PMID:25265257
- Kif1b: ISO from ClinVar PMID:25741868
- Kif4a (kinesin family member 4A): ISO from ClinVar PMID:24812067
- Kif5b: ISO from ClinVar PMID:25741868
- Kif7: ISO from ClinVar PMID:19666503; ISO from CTD PMID:21937992
- Kifbp: ISO from CTD PMID:15883926
- Kirrel3: ISO from ClinVar PMID:25741868
- Klf7: ISO from ClinVar PMID:17434132
- Klhl15: ISO from ClinVar PMID:25741868
- Klhl20: ISO from ClinVar PMID:25741868
- Klhl7: ISO from ClinVar PMID:25741868
- Kmt2a: ISO from ClinVar PMID:22795537
- Kmt2b: ISO from ClinVar PMID:25741868
- Kmt2c: ISO from ClinVar PMID:22726846
- Kmt2d: ISO from ClinVar PMID:18414213; ISO from ClinVar PMID:21280141
- Kmt2e: ISO from ClinVar PMID:25741868
- Kmt5b: ISO from ClinVar PMID:25363768
- Kpna7: ISO from ClinVar PMID:24088041
- Kptn: ISO from ClinVar PMID:24239382
- Kras: ISO from ClinVar PMID:12110640; ISO from ClinVar PMID:16474405; ISO PMID:17056636
- L1cam: ISO from ClinVar PMID:10797421
- L2hgdh: ISO from CTD PMID:21937992
- Lama1: ISO from ClinVar PMID:16199547; ISO from CTD PMID:21937992
- Lama2: ISO from ClinVar PMID:18700894; ISO from ClinVar PMID:24082139
- Lamb1: ISO from ClinVar PMID:25741868
- Lamc3: ISO from ClinVar PMID:25741868
- Lamp2: ISO from ClinVar PMID:10972294
- Larp7: ISO from ClinVar PMID:17576681; ISO from CTD PMID:21937992
- Las1l: ISO from ClinVar PMID:25741868
- Ldlr: ISO from ClinVar PMID:10338098
- Letm1: ISO from CTD PMID:14706454
- Lgi1: ISO from ClinVar PMID:25741868
- Lhx2: ISO from ClinVar PMID:25741868
- Lins1 (lines homolog 1): ISO from CTD PMID:21937992; ISO from ClinVar PMID:25741868
- Lmbrd2: ISO from ClinVar PMID:25741868
- Lmtk3: ISO from ClinVar PMID:25741868
- Lonp1: ISO from ClinVar PMID:25741868
- Loxhd1: ISO from ClinVar PMID:24033266
- Lrp2: ISO from ClinVar PMID:18414213; ISO from ClinVar PMID:25158045
- Lrp4: ISO from ClinVar PMID:25741868
- Lrp5: ISO from ClinVar PMID:25741868
- Lrpprc: ISO from ClinVar PMID:25741868
- Lrrc7: ISO from ClinVar PMID:25741868
- Lsr: ISO from ClinVar PMID:25741868
- Ltbp1: ISO from ClinVar PMID:25741868
